GOBP_MESENCHYMAL_TO_EPITHELIAL_TRANSITION
Homo sapiens, MSigDB 2026.2.Hs, GO biological process

mesenchymal to epithelial transition

Exact source: GO:0060231

Members (16):
BASP1 CITED1 CTNNB1 DSG2 FZD7 GATA3 GDNF GREM1 LIF PAX2 PAX8 SALL1 SIX2 SMO STAT1 WT1
